CAMK2A (calcium/calmodulin dependent protein kinase II alpha)
Homo sapiens, KEA3, STRING.bind library

Content: physical partners from STRING

Interacting proteins (51):
- ACTN2 (actinin alpha 2)
- ACTN3 (actinin alpha 3)
- AKAP9 (A-kinase anchoring protein 9)
- APBA1 (amyloid beta precursor protein binding family A member 1)
- APBA2 (amyloid beta precursor protein binding family A member 2)
- APBA3 (amyloid beta precursor protein binding family A member 3)
- CALM1 (calmodulin 1)
- CALM2 (calmodulin 2)
- CALM3 (calmodulin 3)
- CALML3 (calmodulin like 3)
- CALML4 (calmodulin like 4)
- CALML5 (calmodulin like 5)
- CALML6 (calmodulin like 6)
- CAMK2B (calcium/calmodulin dependent protein kinase II beta)
- CAMK2D (calcium/calmodulin dependent protein kinase II delta)
- CAMK2G (calcium/calmodulin dependent protein kinase II gamma)
- CAMK2N2 (calcium/calmodulin dependent protein kinase II inhibitor 2)
- CAMK4 (calcium/calmodulin dependent protein kinase IV)
- CARD10 (caspase recruitment domain family member 10)
- CARD11 (caspase recruitment domain family member 11)
- CARD14 (caspase recruitment domain family member 14)
- CDK5R2 (cyclin dependent kinase 5 regulatory subunit 2)
- DCTN2 (dynactin subunit 2)
- DLG1 (discs large MAGUK scaffold protein 1)
- DLG2 (discs large MAGUK scaffold protein 2)
- DLG3 (discs large MAGUK scaffold protein 3)
- DLG4 (discs large MAGUK scaffold protein 4)
- DLG5 (discs large MAGUK scaffold protein 5)
- GRIN1 (glutamate ionotropic receptor NMDA type subunit 1)
- GRIN2A (glutamate ionotropic receptor NMDA type subunit 2A)
- GRIN2B (glutamate ionotropic receptor NMDA type subunit 2B)
- GRIN2C (glutamate ionotropic receptor NMDA type subunit 2C)
- GRIN2D (glutamate ionotropic receptor NMDA type subunit 2D)
- HDAC4 (histone deacetylase 4)
- JAKMIP1 (janus kinase and microtubule interacting protein 1)
- LIN7A (lin-7 cell polarity scaffold A)
- LIN7B (lin-7 cell polarity scaffold B)
- LIN7C (lin-7 cell polarity scaffold C)
- LRRC7 (leucine rich repeat containing 7)
- MAP3K7 (mitogen-activated protein kinase kinase kinase 7)
- NEFL (neurofilament light chain)
- NINL (ninein like)
- PATJ (PATJ crumbs cell polarity complex component)
- PDZD2 (PDZ domain containing 2)
- PLCB1 (phospholipase C beta 1)
- PLCB2 (phospholipase C beta 2)
- PLCB3 (phospholipase C beta 3)
- PLCB4 (phospholipase C beta 4)
- RASGRF1 (Ras protein specific guanine nucleotide releasing factor 1)
- RASGRF2 (Ras protein specific guanine nucleotide releasing factor 2)
- SSBP2 (single stranded DNA binding protein 2)
